Hypopituitarism
Homo sapiens, Harmonizome dataset CTD Gene-Disease Associations

Diminution or cessation of secretion of one or more hormones from the anterior pituitary gland (including LH; FOLLICLE STIMULATING HORMONE; SOMATOTROPIN; and CORTICOTROPIN). This may result from surgical or radiation ablation, non-secretory PITUITARY NEOPLASMS, metastatic tumors, infarction, PITUITARY APOPLEXY, infiltrative or granulomatous processes, and other conditions.. A condition of diminution or cessation of secretion of one or more hormones from the anterior pituitary gland. This may result from surgical or radiation ablation, non-secretory pituitary neoplasms, metastatic tumors, infarction, pituitary apoplexy, infiltrative or granulomatous processes, and other conditions. (Experimental Factor Ontology, EFO_0001380)

Link: http://ctdbase.org/detail.go?type=disease&acc=MESH:D007018
Set type: disease
Association: gene-disease associations by manual literature curation
Measurement: association by literature curation

Genes (33):
- CYP17A1 (cytochrome P450 family 17 subfamily A member 1)
- CYP19A1 (cytochrome P450 family 19 subfamily A member 1)
- PRL (prolactin)
- GH1 (growth hormone 1)
- NR3C1 (nuclear receptor subfamily 3 group C member 1)
- NR3C2 (nuclear receptor subfamily 3 group C member 2)
- MAPK3 (mitogen-activated protein kinase 3)
- HSD11B2 (hydroxysteroid 11-beta dehydrogenase 2)
- MAPK1 (mitogen-activated protein kinase 1)
- POMC (proopiomelanocortin)
- EGR3 (early growth response 3)
- PER1 (period circadian regulator 1)
- VEGFA (vascular endothelial growth factor A)
- FAS (Fas cell surface death receptor)
- AGT (angiotensinogen)
- TNF (tumor necrosis factor)
- RELA (RELA proto-oncogene, NF-kB subunit)
- SERPINB1 (serpin family B member 1)
- NPPC (natriuretic peptide C)
- HSD11B1 (hydroxysteroid 11-beta dehydrogenase 1)
- CRH (corticotropin releasing hormone)
- TGFB1 (transforming growth factor beta 1)
- SGK1 (serum/glucocorticoid regulated kinase 1)
- AKR1D1 (aldo-keto reductase family 1 member D1)
- CALB1 (calbindin 1)
- PCNA (proliferating cell nuclear antigen)
- IL1A (interleukin 1 alpha)
- BMAL1 (basic helix-loop-helix ARNT like 1)
- CASP3 (caspase 3)
- FOS (Fos proto-oncogene, AP-1 transcription factor subunit)
- ART5 (ADP-ribosyltransferase 5)
- CCL2 (C-C motif chemokine ligand 2)
- FGF2 (fibroblast growth factor 2)
